# PMC6923368-41598 2019 55153 MOESM1 ESM.xls-down T Vs C-Unnamed 14

Organism: Homo sapiens
Source: Enrichr library Rummagene signatures
Set type: gene sets mined from supplementary tables of open-access papers
Resource: https://rummagene.com/

Labelled down (108):
DEPDC5 GSK3B USP6 SMAD5 CD109 SLC60A2 ADAM22 AEBP2 PDLIM5 TPTE2 SLC30A6 ABHD2 ETFA DENND1B PRUNE1 STT3B PDK1 ZNF292 SCLT1 DNA2 TRAPPC9 ERBIN FLI1 SCAF8 RANBP2
RAB5A MRPS35 CAPRIN1 NDE1 MAP2K4 MEMO1 DOCK1 INPP5A CLNS1A FOCAD ASPH MBOAT2 RALBP1 SLC20A1 SNX14 FUT8 CRBN ASAP1 ADD3 PTPN12 PRELID2 ATXN10 HACE1 TUBGCP4 TDRD3
RHEB TBC1D14 FBXL17 RTN4 KLHDC1 SNRNP48 GFPT1 TUT7 NNT INPP4B PHKB PCCA RBM33 GNAQ PHLPP1 ACTR3B UIMC1 KDM4B CAPZA1 CNST PHF7 FAM216A B4GALT6 USP32 SEC22A
ADAM9 LYPLAL1 HNRNPLL STK3 SLMAP POLI NIPSNAP3B ATP8A1 TIMMDC1 CHMP5 ATE1 RPL5 STXBP5 TPTE FNIP1 TTC13 TC2N BRWD1 GRB10 NIPSNAP3A RICTOR SUZ12 RBM39 PRKCB PRKACB
ACTR6 PIK3C3 DCBLD2 DGKD SLC35F5 MCTP1 CUL2 MAP3K5

Study: PMC6923368
